NKX2-3 (NK2 homeobox 3)
Homo sapiens, ChEA3 tissue library, fibroblast

Content: genes co-expressed with the factor in samples of this tissue

Co-expressed genes (300):
TMEM176B, TMEM176A, NRTN, PHGR1, UGT2B17, IGLV2-8, REG1A, DEFA5, SHISA3, GPX3, DEFA6, IGKV1-17, IGKV3D-11, CH17-262H11.1, CLCA1, WFDC1, AOC3, REG3A, IGHV3-72, PCSK6, IGHA2, GUCA2A, SLC26A3, IGKV2-30, OR7E47P,
IGKV2-24, HBBP1, SI, PARM1, IGHV1-46, IGHV3-74, NSG1, IGHV3-15, IGHV6-1, PITX1, C1QTNF5, CHRDL1, FABP1, IGLV10-54, SCN3A, CYGB, ITGA8, RSPO2, IGKV3D-20, MCAM, ANO1, GBX2, REG4, IGHV3-30, MAB21L2,
SLC27A6, ACKR3, IGHV5-51, NPY, ALKAL1, GALNT18, KRTAP17-1, RASL11A, NKX3-2, SLC24A3, IGHV4-31, AFAP1L2, CD1D, EFCC1, PITPNM2, TFF3, IGKV1-12, CPZ, NFASC, P3H2, IGLV2-11, IGHV4-34, TCF21, TGM2, LRP5,
IGKV1-16, KCNK12, LBH, ISOC1, RFTN1, SHISAL1, IGKV1-8, TSPAN2, TP53I11, IGKV1-6, PTGER3, IGLV2-18, IGFBP5, FAM20C, MS4A12, CEACAM7, CYP39A1, CORO6, CACNA1H, GPRC5B, SIGLEC7, IL4R, ASB2, COL14A1, CCDC3,
MUC2, GGT1, PLAT, SARM1, IRAG1, HSPA2, DENND2A, VIPR2, AC006960.5, PODN, BAMBI, CNTN4, TRAM1, IGHV2-70, CXCL14, TNFRSF14, IGF2, C2, IGHV4-39, RASSF2, ADAMTS19, PDPN, ADAMTS7, ADORA1, CLCA4,
SLC12A7, IGLV1-44, GPR63, SSBP3, HEBP1, PCDH7, MYL9, MLXIP, MYOCD, IGLV7-46, NXPE4, LYPD1, MEP1A, TSHB, ANGPTL2, KCND3, RIPOR3, MYH11, HBG2, GPR137B, ERFE, LHFPL6, KRT40, ALDH1A1, DLL4,
CLDN23, RBPMS, HAS3, MICALL2, IGKV1D-33, MYOC, IGKV2-40, MTND5P1, IGLL5, CYB5A, STOM, FARP1, NKD2, SIGLEC17P, MFGE8, NBPF3, IGHV3-66, IGHV1-69-2, SERINC2, ADAMTS5, LMOD1, CTD-2007N20.1, WFS1, GPA33, MGAT3,
TEAD3, IGKV1-39, BMP4, LAMB1, SPON2, AC104389.1, UNC5C, SEMA3B, FOXF1, GLI2, ADAMTS7P1, IGKV2D-29, COLEC10, REEP2, ATP8B4, EPHX1, RETNLB, EEPD1, LPAR3, RP11-296A16.1, IGLV2-23, C1R, GDPD5, VTN, THY1,
VSTM2L, NHERF2, RARRES2, OR7H2P, IGHV3-21, IGHV1-3, PPME1, ANTXR1, ATF5, PLEKHA6, IGKV3-7, PARP10, CH17-224D4.2, TMEM200B, LRRN2, MGAT5, PPP1R12B, TRPM2, OR5C1, GALNT13, SLC14A1, IGKV2D-30, SMOC2, IGKV6-21, CSF1,
IGLV3-19, GABARAPL1, OR52A4P, IGFBP7, TBX2, TRBJ2-6, ITGA1, HSD17B6, TAP2, SLC4A2, MRGPRF, ANXA6, WI2-2373I1.1, LOC102723475, TXNIP, TMOD1, IQSEC3, CTSH, IGHV3-64, TMEM74, CGREF1, GRAMD4, DDX43P3, CNN1, LIMS2,
PLXNB1, CREG1, TNFRSF1A, HSPB1, ITIH3, IGHV3OR16-8, DEPP1, PMP22, IVNS1ABP, HS6ST1, ALDH2, PDGFB, GTF2IP4, TPM2, PRKAR2B, PALM, TFF1, IQSEC1, IGLV8-61, BCL3, ZC3H7B, IGHV4-55, PPFIA2, PRAMEF13, AGR2,
CD14, KIFC3, TNS3, FILIP1L, WARS1, ERAP1, HLX, CERS2, HSF4, CCND3, CHRM3, LTO1P1, ANKRD34B, RASSF5, CHL1, C1S, TPD52L1, KRT20, SDK1, NPC1, HK2, FHL1, SOBP, PGC, EDN1
